# larval LN period neuron

Organism: Drosophila melanogaster
Source: FlyBase phenotype annotations (phenotypic class, or the anatomical structure affected)

Neuron whose soma is located in a cluster between the larval optic lobe and the central brain that shows strong cycling of Period (FBgn0003068) expression from 4-5hr old L1 larvae located starting from around 4-5 hours after hatching. There are about 5 neurons per cluster.

Genes whose perturbation gives this phenotype (4):
- Clk (Clock): Clk<Jrk> PMID:10725392
- gl (glass): gl<60j> PMID:11880353
- hid (head involution defective): hid<GMR.PG> PMID:11880353
- so (sine oculis): so<mda> PMID:11880353

Further genes annotated to more specific terms (1):
Dscam1

Identifier: FBbt:00001913
Parent terms: is a larval pacemaker neuron
Child terms with annotated genes: larval s-LNv neuron (1)
